PMC12229934-ab-24-0809-Supplementary-2.pdf-21-IKZF5_IKZF5
Homo sapiens, Harmonizome dataset Rummagene Transcription Factor Associations 2026

Study: PMC12229934
Set type: transcription factor
Association: gene-transcription factor associations from automated text-mining of biomedical literature
Measurement: association by text-mining

Genes (41):
DENR SERHL2 ST8SIA4 ZNF639 CPAMD8 FAR2 ZNF606 IL6ST TMEM33 PCDHAC2 KRT18 TTC23L NEMP1 SSX2IP RASGRP3 NBEAL1 ZNF140 GREM1 LRRC8C TIMD4 PRKAA1 PKHD1L1 USP53 SETMAR MSANTD4
HPDL KDM7A RASSF2 DMTF1 BBS5 LRRC55 ZNF474 ERO1A MXD1 HAT1 EVI5 GLS CEP290 ARMC12 LRRC40 ODF2L
